Compound: INGENOL MEBUTATE
Species: Homo sapiens
Database: DGIdb

Targets (11):
- PRKCQ (protein kinase C theta): TdgClinicalTrial
- PKN1 (protein kinase N1): TdgClinicalTrial
- PRKCH (protein kinase C eta): TdgClinicalTrial
- PRKCE (protein kinase C epsilon): activator; GuideToPharmacology, TdgClinicalTrial
- PRKCD (protein kinase C delta): activator; GuideToPharmacology, TdgClinicalTrial
- PRKCA (protein kinase C alpha): activator; GuideToPharmacology, TdgClinicalTrial
- PRKCI (protein kinase C iota): TdgClinicalTrial
- PRKCG (protein kinase C gamma): activator; GuideToPharmacology, TdgClinicalTrial
- PRKCB (protein kinase C beta): activator; GuideToPharmacology, TdgClinicalTrial
- PRKCZ (protein kinase C zeta): TdgClinicalTrial
- PKN2 (protein kinase N2): TdgClinicalTrial
